# Perivascular macrophage, Undefined

Organism: Mus musculus
Source: CellMarker 2.0
Tissue: Undefined
Condition: normal

Marker genes (1):
- Iba1 (induction of brown adipocytes 1): review (PMID 31835035)

Papers: Cross-Species Single-Cell Analysis Reveals Divergence of the Primate Microglia Program. Cell 2019 (PMID 31835035)
